# protein kinase activity (GO:0004672)

Organism: Rattus norvegicus
Source: miEAA, GO Annotations indirect mature

microRNAs (23):
- rno-miR-16-5p
- rno-miR-34a-5p
- rno-miR-290
- rno-miR-93-5p
- rno-miR-338-3p
- rno-miR-350
- rno-miR-375-3p
- rno-miR-30b-5p
- rno-miR-24-3p
- rno-miR-322-5p
- rno-miR-34a-3p
- rno-miR-26b-5p
- rno-miR-133a-5p
- rno-miR-146a-5p
- rno-miR-30e-5p
- rno-miR-30c-5p
- rno-miR-30a-5p
- rno-miR-382-5p
- rno-miR-143-3p
- rno-miR-187-3p
- rno-miR-199a-5p
- rno-miR-542-3p
- rno-miR-130a-3p
